Organism: Homo sapiens
Source: ChEA3, Enrichr query co-occurrence library
Content: the 300 genes that most often appear with the factor in gene lists submitted for enrichment analysis

Co-occurring genes (299):
DDIT4, BHLHE40, HOOK2, NDRG1, EGR1, PDPK1, NCOA3, TXNIP, PXDN, FOS, BNIP3L, LRIG1, VEGFA, SLC2A1, BNIP3, ADM, CTDSP2, JUN, PFKFB3, CDKN1A, SLC2A3, SLC22A5, DUSP6, AURKB, GNPDA1,
ITM2C, DDR2, ENO2, PFKFB4, ID3, IGFBP3, INSIG1, MXI1, HOOK1, IRS2, DPYSL2, BTG1, CXCR4, ZFP36L2, HMOX1, CD44, PLOD2, ALDOC, NFKBIA, DUSP12, ABCA1, CEBPD, AHNAK, DHRS3, TSC22D3,
ID2, P4HA1, GADD45B, TRIB3, HSPB1, SLC7A5, MYC, POLR1G, IER3, PLPPR3, ZFP36, ERRFI1, CCNG2, SLC16A3, RGS2, ZFP36L1, STC2, CCND1, PHLDA1, SERPINB8, MKNK2, SOX4, JUNB, WSB1, KLF6,
ID1, EGLN3, CELSR1, RHOB, BTG2, FLNB, GBE1, BCL6, SERPINE1, SGK1, P4HA2, ANGPTL4, S100A10, GATD3, KDM3A, TNS1, NFIL3, HILPDA, VIM, SMAD3, TGFBI, TNS3, GADD45A, MLF2, EPAS1,
TNIP1, ETS1, FANCA, CITED2, LONP1, KLF9, FOXO3, ADGRG1, THBS1, HMGCS1, KLF4, ALDOA, ARID5B, ARRDC3, ARL4C, NFIA, TNFAIP3, TGFBR3, PHGDH, LDHA, SOCS2, TRIB1, SORL1, TIMP2, LDLR,
DUSP5, PLIN2, DUSP4, CA12, FOSL2, CXXC5, MYCBP2, CEBPB, KLF10, PGK1, PKN1, PTP4A3, ZMIZ1, TGFBR2, PGAP3, GDF15, NIBAN1, MAFF, SMIM29, RGCC, ABLIM1, IGFBP5, LOXL2, PRNP, DLEC1,
TMEM45A, VCAN, PPP1R3C, AK4, CCN2, CNTN1, PCDHB16, SEMA4B, HHAT, ATF3, PGM1, VLDLR, EGFR, SMAD7, TP53INP1, H1-0, NREP, COL1A1, PFKP, CCN1, CDK6, BAG3, EGLN1, FKBP5, HTRA1,
FADS1, CLU, SOCS3, KLF2, MRTFA, TRAF3, CSTB, NAV2, IGF1R, GSN, IMPA2, SPRY1, LPIN1, BCL2, IFITM3, SLC38A1, IRF2BP2, TNFRSF21, SDC4, EMP1, CCL2, NRIP1, ANXA1, TENT5A, OSER1,
NEDD4L, MT1X, NEDD9, ETS2, SESN1, SLC1A4, FOXN3, RAB31, PDK4, PIK3R1, LGALS1, MT2A, ENO1, GLRX, PIGU, CAV1, FN1, COLEC11, PTPRF, TMT1A, KLHL24, CIRBP, ATP2B4, TFRC, RALGDS,
TSC22D1, CYP1B1, PTGS2, FOXO1, COL4A1, ENC1, PLPP3, NAMPT, IRS1, GBP2, SCARB1, MEF2C, ATP1B1, JUND, PRKCSH, NR3C1, RXRA, SLC40A1, S100A4, DNPEP, SULF2, ZFHX3, MAFB, PNRC1, BIRC3,
JUP, E2F2, MXD4, FSCN1, TPM1, ERO1A, LGALS3, PITRM1, SOAT2, KDM4B, TOB1, HMGCR, INSIG2, FYN, CHSY1, MTSS1, ITGB5, SATB1, TIPARP, SLC6A6, NCOR2, ICAM1, GRB10, XBP1P1, PYGL,
PMAIP1, GLUL, SHB, RRM2, SERPINE2, RRAGD, PALLD, TIMP3, CEMIP2, PLAUR, ANKRD37, PKM, ST3GAL1, HEG1, CHD6, TINAGL1, SSBP2, EDN1, STC1, IGFBP2, COL5A1, ATXN1, RNASE4, MYLK

Transcription factor: ZNF395 (zinc finger protein 395)
